Organism: Homo sapiens
Source: ChEA3 tissue library, adipose
Content: genes co-expressed with the factor in samples of this tissue

Co-expressed genes (300):
ATPSCKMT, TARS2P1, NDUFA5, ARL6IP5, OSTM1, C1DP4, TSPAN13, MGST1, SLC46A3, RP5-1170D6.1, SCOC, ATP5PBP4, RP11-294C11.9, PPCS, AK3, RABEPKP1, TSPAN6, MRFAP1L1, NUDT12, RP4-738P15.4, GAPDHP36, ANKRD46, RTN4, RP4-713B5.2, TSNAX,
HCFC2P1, RTN3, AC002069.6, TAS2R8, TSPAN3, SLC16A14, GHITM, CTD-2272G21.2, LMBRD1, OCIAD1, CAV2, GNL2P1, VN1R96P, MRS2, RP11-325O24.1, RP11-244B22.7, AC000374.1, MPTX1, CTA-415G2.2, LDHB, CCDC121, HMGB3P10, AC006994.3, ZSCAN16, DYNLT3,
ABHD3, CLUHP1, SARAF, CES1P1, SUCLA2, CTD-2343P13.1, RPL30P16, TSPAN12, CMPK1, ITM2B, AKR1C2, BCAP29, ETFRF1, BNIP3L, TRIM64C, TSPY9, CAAP1, SLFN14, SRP9, TMEM230, RP11-983G14.2, TRIM60P18, LRRC39, SCP2, CHMP5,
CT45A11P, ZNF540, IGHEP1, VIP, ASPH, CREG1, BORCS7, DLD, CHMP2B, CAPZA2, PPP6C, NME5, RP11-84C10.1, POLR2K, PSMD10P3, GAS2, SMIM30, RNF11, SNRPEP5, BCAS2, PPM1B, OR7E104P, RP4-775D17.1, PYROXD1, OR10G2,
AC009541.1, HIGD1A, TMEM202, POLR3F, LYPLAL1, RAB2A, OR4A4P, RP11-359P18.1, RP11-124D9.1, ALDH3A2, GIMAP7, SELENOT, BMP6P1, FAM166AP10, PLPPR4, GRB14, CXADRP1, ZFAND6, ASCL4, CH507-236L23.5, ALG1L14P, RWDD3, OR10T2, BTC, RP13-565O16.2,
SLC25A46, ACTR6, ARHGAP42, OR4N3P, SYPL1, LPAR6, NIPSNAP3A, TRGJP2, EBAG9, MIOXP1, XXYAC-YM21GA2.1, SH3BGRL, TMEM126B, RPS20P23, RPL7P35, TMCO1, RHOQ, PLEKHF2, MTCP1, CCDC28A, GNPAT, RCBTB2, MICU2, RP3-495O10.1, RP1-21P18.1,
SLITRK6, FBXL5, OR4A3P, SDHD, MOCS2, ABCD1P4, MDFIC, HMGN3, MED7, ABHD10, RP11-666O2.1, CYP39A1, RP11-111K18.1, CH17-64J14.6, C4orf33, ZNF658B, NXT2, MYO5BP3, OR11H1, RP11-359P18.7, RIOX2, KRTAP27-1, OR10G5P, SACM1L, RP11-715G15.2,
RP11-467L13.4, SSU72P6, RP11-560L11.1, REEP5, PDCL2P1, LRRIQ3, ATPAF1, OR51E1, DNTT, OR52E5, RP11-294C11.1, TTC33, SLC35A1, RNF14, OR4G1P, GIMAP2, OR8K5, PRKACB, SUMO1, VAMP7, RNF13, SEC62, ANAPC13, HNRNPKP5, ZSCAN31,
C18orf32, TTC1, TAF9B, TRAPPC13, SNX16, KBTBD3, RAB9B, AKR1B1P8, AKR1C1, FEM1AP4, LRRC3C, SEMA3D, ASF1A, AKR1C3, PRDX3, LIG4, RPL36AP10, CTD-2355J17.2, USP17L18, ARL14EP, AC093166.2, ADIPOR2, EEF1GP7, SPTSSA, ELOVL5,
DGAT2, OR11H12, RP11-90K18.1, HIGD1B, METTL18, PGRMC2, CTD-2008P7.6, BHLHE23, UBTFL3, DCPH1, ILF2P2, FABP9, RPL37P2, HIBADH, RP11-54D18.2, KRCC1, ZNF30, TRAJ37, AK6, FANCL, RP11-561N12.6, FAM170B, RP11-326A19.5, OR5H2, AP1S2,
CASP1P1, LYZL4, RP5-905H7.10, GOLGA7, RP11-12D24.6, FTLP4, EAF2, PITHD1, ARLN, AIG1, BRF2, RP11-417P24.1, ANKRD49, UFSP2, RNFT1, TTC32, LEPROT, ASPN, MARCHF7, AF146191.6, TM4SF18, NIPSNAP2, DRD1, SNX4, ISCA1,
GPR160, IL22RA2, ZNF204P, MTND2P6, CETN4P, OR5K2, AC005034.2, PSMA4, CD164, HHEX, CTB-31C7.3, CDY7P, DNAJC25-GNG10, SATL1, RP11-377H23.1, PSMA3, DRAM2, UGP2, OR52B4, TSPY3, HTATSF1, RP3-364H10.1, SRMP1, COMMD8, AGL

Transcription factor: POU1F1 (POU class 1 homeobox 1)
